# camptomelia

Organism: Mus musculus
Source: Mouse Genome Informatics, Mammalian Phenotype annotations of single-gene genotypes

a skeletal dysplasia characterized by the bending of the long bones of the extremities

Genes whose perturbation gives this phenotype (5):
- Col1a2 (collagen, type I, alpha 2): Col1a2<oim>/Col1a2<oim> PMID:8446583
- Fstl1 (follistatin-like 1): Fstl1<tm1.2Mvdh>/Fstl1<tm1.2Mvdh> PMID:21826198; Fstl1<tm2.1(cre/ERT2)Mvdh>/Fstl1<tm2.1(cre/ERT2)Mvdh> PMID:21826198
- Phex (phosphate regulating endopeptidase homolog, X-linked): Phex<m1Jrt>/Phex<+> PMID:22573557
- Gli3 (GLI-Kruppel family member GLI3): Gli3<tm1Urt>/Gli3<tm1Urt> PMID:11978771
- Tmem107 (transmembrane protein 107): Tmem107<schlei>/Tmem107<schlei> PMID:22698544

Identifier: MP:0011505
Parent terms: is a abnormal limb long bone morphology
